ZEB2 (zinc finger E-box binding homeobox 2)
Homo sapiens, ChEA3, ARCHS4 co-expression library

Content: the 300 genes whose expression follows the factor's most closely across public RNA-seq samples

Co-expressed genes (300):
PROX1, TCF4, DMXL2, CYBB, MEF2C, LYST, PLXDC2, TLR4, IRAK3, DOCK2, DAB1, KMT2C, NAIP, MACF1, CD300E, FKBP15, CCDC88A, PIK3CA, ARID1B, MED13L, PAK5, TET2, EMILIN2, RASSF2, DOCK8,
BLTP1, PTPRE, DOCK10, CFLAR, HERC1, TLR2, AKAP13, MARCHF1, SMG1P1, MPEG1, FCGR2C, MBNL1, CLEC7A, DOCK11, TIGD1, CTSS, MS4A6A, ADGRE2, SYNE1, DENND3, QKI, VPS13C, SYNE3, CD84, CCR1,
AHCY, WDFY3, SMG1, RPL8, LIMCH1, SSH2, ATM, DPYD, STX7, BACH1, UTRN, PCDHA7, PTPRJ, PHB1, NCKAP1L, MS4A7, DENND5A, FGL2, VCAN, MYCBP2, REL, GRIN2B, PCNX1, DDX60L, TMEM170B,
OGFRL1, CCT3, CEP170, FRY, JAK2, EPB41L3, STARD8, ANK2, SYK, JPT2, MAF, LAIR1, LCP2, OGA, GPCPD1, RAN, GAB2, LYN, TFEC, HSPD1, CYRIA, MYO9B, GAS7, FCER1G, AOAH,
VPS13B, ITGAM, CD163, PRMT1, APC, RPS10, IGSF6, RPAP2, CSF1R, NME2, PLEK, ITGAX, ANKRD44, CR1, MYO5A, CCT4, IRF2BP2, DLG2, SRGN, FGD4, AP1M2, AHR, MDH2, ATP8B4, NIN,
TLR8, ALPK1, STOML2, PIK3CG, SNRPB, PYCR1, NOTCH2NLA, FRYL, SMCHD1, DSG2, ZBTB37, BMP2K, USP15, AIF1, PRDM2, SIRPA, KDM7A, CCT6A, SMARCA2, SZT2, NBPF19, B4GALNT2, LSR, PRKCB, ARHGAP21,
DDHD1, CCT7, LONRF3, XAF1, FPR3, MANBA, LRRK2, EIF5A, DCX, ACTL6B, XYLT1, AHNAK, ADCY7, PIK3R5, LHFPL2, CD68, P2RX7, RPL29, BTF3, TRMT112, CLEC12A, MTURN, SFT2D2, ASPA, ATP9B,
KCTD12, LSM4, ANKRD36, MYT1L, MTSS1, PIK3R1, WIPF1, PA2G4, SMG1P3, LILRB4, VPS13D, REEP1, DOCK4, FYB1, CYB5R4, PRDX4, NPL, RPSA, RNF130, IL17RA, SH3BP2, PTPRC, RPS5, KIDINS220, RPL7A,
LYZ, TBXAS1, MCTP1, BAIAP2L1, RAPGEF2, SECISBP2L, RPL18, ARHGAP26, HLA-DQA1, IFI30, ATIC, SLC12A6, ARRB1, RPL31P57, EEA1, PICALM, MPP1, ADA2, LCOR, ITGA4, PGAM1, CIITA, C1QBP, TRIM38, ADAM32,
LILRB2, CCT5, SHTN1, AGTPBP1, PTPRD, SSRP1, FRMD4B, NR2F6, PIK3AP1, ZBTB18, LILRB1, NLRC4, MAFB, ZFYVE16, CLASP2, CYTH4, PRDX1, FCAR, SAE1, IPO4, TMOD2, APOL6, POLD2, VDAC1, PDE4DIP,
ACAP2, FGD2, PLXNC1, PAICS, PRDX5, ARAP2, HELB, CD180, CCDC144A, SATB2, TLR1, NCF2, FLI1, SLC11A1, CHST11, ATXN1, NPM1, PLCB2, PDIA6, SLC24A4, SLC43A2, MRPL51, ERH, SOX5, PPIA,
SPAG9, INTU, GRK3, PHACTR3, HCK, NUDC, PSMD2, NFIB, BOD1L1, HNRNPAB, MLECP1, MAGI2, N4BP2L2, LDLRAD4, SNRPD3, JMJD1C, MTMR10, RPL27, NYAP2, NCOA1, FRK, CSGALNACT2, BANF1, SLC25A10, ITGB2
